Organism: Homo sapiens
Source: Harmonizome dataset HMDB Metabolites of Enzymes
Set type: metabolite
Association: protein-metabolite associations by manual literature curation
Measurement: association by literature curation

Genes (34):
- APOA5 (apolipoprotein A5)
- LIPE (lipase E, hormone sensitive type)
- CD36 (CD36 molecule (CD36 blood group))
- DGAT2 (diacylglycerol O-acyltransferase 2)
- CPT2 (carnitine palmitoyltransferase 2)
- APOA1 (apolipoprotein A1)
- MOGAT1 (monoacylglycerol O-acyltransferase 1)
- DGAT1 (diacylglycerol O-acyltransferase 1)
- CES1 (carboxylesterase 1)
- PNPLA4 (patatin like domain 4, phospholipase and triacylglycerol lipase)
- PLB1 (phospholipase B1)
- LIPA (lipase A, lysosomal acid type)
- APOA4 (apolipoprotein A4)
- APOE (apolipoprotein E)
- P4HB (prolyl 4-hydroxylase subunit beta)
- PNLIPRP2 (pancreatic lipase related protein 2 (gene/pseudogene))
- LPL (lipoprotein lipase)
- APOB (apolipoprotein B)
- MGLL (monoglyceride lipase)
- CPT1B (carnitine palmitoyltransferase 1B)
- PNPLA3 (patatin like domain 3, 1-acylglycerol-3-phosphate O-acyltransferase)
- CEL (carboxyl ester lipase)
- PNLIPRP1 (pancreatic lipase related protein 1)
- APOC3 (apolipoprotein C3)
- MOGAT3 (monoacylglycerol O-acyltransferase 3)
- LIPC (lipase C, hepatic type)
- CETP (cholesteryl ester transfer protein)
- MOGAT2 (monoacylglycerol O-acyltransferase 2)
- LIPG (lipase G, endothelial type)
- SLC27A1 (solute carrier family 27 member 1)
- PNLIP (pancreatic lipase)
- LIPF (lipase F, gastric type)
- MTTP (microsomal triglyceride transfer protein)
- CPT1A (carnitine palmitoyltransferase 1A)

Gene list: TG(22:4(7Z,10Z,13Z,16Z)/18:4(6Z,9Z,12Z,15Z)/20:4(8Z,11Z,14Z,17Z))
Link: http://www.hmdb.ca/metabolites/HMDB54860
